# R1stR

Organism: Caenorhabditis elegans
Source: WormBase anatomy annotations

Post-embryonic cell of pedigree V5R.pppppapp, male sensory rays, structural cell.

Genes expressed here (8):
- sin-3 (Paired amphipathic helix protein sin-3): WBPaper00029394
- mab-7 (Protein male abnormal 7): WBPaper00031131
- chn-1 (E3 ubiquitin-protein ligase CHIP): uncertain, WBPaper00006537
- hsp-43 (SHSP domain-containing protein): uncertain, WBPaper00004387
- unc-130 (Forkhead box protein unc-130): WBPaper00004380
- eff-1 (Protein kinase domain-containing protein): uncertain, WBPaper00005122
- ram-5 (ZP domain-containing protein): WBPaper00004197
- rcan-1 (Calcipressin-like protein): uncertain, WBPaper00005829

Genes expressed here: uncertain, WBPaper00013489 (13):
egl-46, aptf-4, tbb-4, ceh-48, cwp-1, cwp-2, cwp-3, twk-9, cwp-4, AH6.3, hlh-10, srw-140, ces-2

Identifier: WBbt:0004043
Synonyms: V5R.pppppapp
Parent terms: is a post-embryonic cell; is a ray structural cell; part of ray 1 right
